# direct flight muscle cell

Organism: Drosophila melanogaster
Source: Alliance of Genome Resources curated wild-type expression

Any muscle cell (FBbt:00005074) that is part of some direct flight muscle (FBbt:00058900).

Genes expressed here (2):
- ap (apterous): (pharate adult stage P11(i), in situ reporter) PMID:11076753; (pharate adult stage P11(ii), in situ reporter) PMID:11076753; 17 more
- Cbp53E (Calbindin 53E): (adult stage, RNA in situ) PMID:8478695; (adult stage, immunohistochemistry) PMID:8478695

Further genes annotated to more specific terms (2):
dsx Mhc

Identifier: FBbt:00003379
Parent terms: is a muscle cell of flight control muscle; part of direct flight muscle
Child terms with annotated genes: muscle cell of basalar muscle (1); muscle cell of axillary muscle (1)
